Gene list: Horsepox virus HSPV078 (RNA helicase NPH-II)
Species: Homo sapiens
Database: Enrichr library Virus-Host PPI P-HIPSTer 2020
Set type: human proteins that interact, or are predicted to interact, with a virus or viral protein
Resource: http://phipster.org/

Genes (74):
DDX18, PDCD4, CSNK2A1, DDX47, DDX25, YWHAZ, MAGOH, YWHAB, BRCA1, YWHAE, DDX56, SFN, DDX50, ATM, TK1, ERCC6, PKM, DDX21, MAGOHB, DDX51, CDK2, PABPC1, DDX52, EP300, YWHAH,
DDX5, DHX58, DHX40, HSPA8, STAT3, DDX46, DDX28, ARRB2, DDX27, HNRNPM, PSMD4, TERF2, STAT1, SMARCA4, DDX59, EIF4A3, EIF4A1, DDX23, SMARCA5, DDX6, APP, SIRT1, EZR, TERF1, YWHAG,
GSK3B, DDX10, YWHAQ, VCP, DDX54, CHD6, SRC, EIF4G3, GRB2, DHX9, DDX42, HDAC1, DDX41, DDX3X, ESR1, CHD3, DDX55, NUP214, ELAVL1, RAD23B, HNRNPR, EIF4A2, DDX1, DDX49
